Organism: Danio rerio
Source: FishEnrichr library GO Biological Process 2018
Set type: genes annotated to a Gene Ontology biological process

Genes (15):
- st6galnac3 (ST6 (alpha-N-acetyl-neuraminyl-2,3-beta-galactosyl-1,3)-N-acetylgalactosaminide alpha-2,6-sialyltransferase 3)
- st6galnac6 (ST6 (alpha-N-acetyl-neuraminyl-2,3-beta-galactosyl-1,3)-N-acetylgalactosaminide alpha-2,6-sialyltransferase 6)
- uggt2 (UDP-glucose glycoprotein glucosyltransferase 2)
- syvn1 (synovial apoptosis inhibitor 1, synoviolin)
- st6galnac5b (ST6 (alpha-N-acetyl-neuraminyl-2,3-beta-galactosyl-1,3)-N-acetylgalactosaminide alpha-2,6-sialyltransferase 5b)
- vcp (valosin containing protein)
- hif1an (hypoxia inducible factor 1 subunit alpha inhibitor)
- st6galnac5a (ST6 (alpha-N-acetyl-neuraminyl-2,3-beta-galactosyl-1,3)-N-acetylgalactosaminide alpha-2,6-sialyltransferase 5a)
- magt1 (magnesium transporter 1)
- rpn1 (ribophorin I)
- stt3b (STT3 oligosaccharyltransferase complex catalytic subunit B)
- tusc3 (tumor suppressor candidate 3)
- ddost (dolichyl-diphosphooligosaccharide--protein glycosyltransferase non-catalytic subunit)
- uggt1 (UDP-glucose glycoprotein glucosyltransferase 1)
- st6galnac4 (ST6 (alpha-N-acetyl-neuraminyl-2,3-beta-galactosyl-1,3)-N-acetylgalactosaminide alpha-2,6-sialyltransferase 4)

Gene list: peptidyl-asparagine modification (GO:0018196)
